Organism: Saccharomyces cerevisiae S288C
Source: Gene Ontology annotations
Aspect: biological process
Evidence codes: IMP mutant phenotype

Genes annotated directly (1):
- DAL81 (Dal81p): involved in, IMP PMID:2406136

GO term: positive regulation of urea catabolic process
Any process that activates or increases the frequency, rate or extent of urea catabolic process.
Identifier: GO:1901714
Synonyms: activation of urea breakdown; activation of urea catabolism; activation of urea decomposition; activation of urea degradation; positive regulation of urea breakdown; positive regulation of urea catabolism
Parent terms: is a positive regulation of catabolic process; is a regulation of urea catabolic process; is a positive regulation of small molecule metabolic process
Regulates: positively regulates urea catabolic process
